hemoglobinopathy
Drosophila melanogaster, Alliance of Genome Resources disease annotations

A group of inherited disorders characterized by structural alterations within the hemoglobin molecule.

Identifier: DOID:2860
Synonyms: hemoglobinopathies
Parent terms: is a congenital hemolytic anemia
Child terms with annotated genes: sickle cell disease (25); thalassemia (16); methemoglobinemia (3); hemoglobin C disease (1)
Evidence codes: IEA electronic annotation

Associated genes (1):
- glob1 (globin 1): implicated via orthology, IEA based on HBB (Hsa)

Further genes annotated to more specific terms (35):
- Ae2 (Anion exchanger 2)
- alpha-Spec (alpha Spectrin)
- CG5946 (uncharacterized protein)
- CG7560 (uncharacterized protein)
- Cortactin (cortactin)
- Cph (Chronophage)
- Cyp18a1 (Cytochrome P450 18a1)
- Cyp303a1 (Cytochrome P450 303a1)
- Cyp304a1 (Cytochrome P450 304a1)
- Cyp305a1 (Cytochrome P450 305a1)
- Cyt-b5 (Cytochrome b5)
- Eph (Eph receptor tyrosine kinase)
- GATAd (GATAd)
- Gpxl (Glutathione peroxidase-like)
- GstT1 (Glutathione S transferase T1)
- GstT2 (Glutathione S transferase T2)
- GstT3 (Glutathione S transferase T3)
- GstT4 (Glutathione S transferase T4)
- HBS1 (HBS1)
- Hex-A (Hexokinase A)
- Hex-C (Hexokinase C)
- Hex-t2 (Hexokinase testis 2)
- Hmbs (Hydroxymethylbilane synthase)
- Ho (Heme oxygenase)
- LBR (Lamin B receptor)
- Nos (Nitric oxide synthase)
- Pbgs (Porphobilinogen synthase)
- Piezo (piezo)
- PPP1R15 (Protein phosphatase 1 regulatory subunit 15)
- Pu (Punch)
- Pzl (Piezo-like)
- Snmp1 (Sensory neuron membrane protein 1)
- Snmp2 (Sensory neuron membrane protein 2)
- srp (serpent)
- XNP (XNP)
